NOS-1
Homo sapiens, Enrichr library DepMap CRISPR GeneDependency CellLines 2023

Set type: genes whose CRISPR knockout reduces the fitness of a cancer cell line
Resource: https://depmap.org/

Genes (433):
ATP5PO, STAG2, PDCD5, AARS2, MYF6, METTL17, GLRX5, MT2A, P2RX2, THUMPD1, PTTG1, ITGAV, MINDY2, RCOR2, BAZ1B, SLC29A2, SPCS1, CAPN1, DIP2B, HSPA6, BCDIN3D, UQCR11, PIGV, MMP17, PORCN,
NDUFB8, GSDMD, CASC3, FNDC10, USP22, POLQ, UBA5, ARF1, OGFR, CLCN6, HNRNPUL2, CHRNG, LTB4R, LRRC41, NDUFC1, PDCD6IP, KCNK4, DERL2, CEP97, E2F3, ATP5MG, HMOX2, MED23, NDUFA13, SEPSECS,
CCNE1, GNAQ, PRDX1, FOXK1, LAGE3, EEF1AKMT3, HOXB9, NUDT16L1, FEM1B, SLC25A38, GLRX3, TADA1, DPY30, CPLANE2, TAF5L, PSPC1, FANCE, FANCF, MED7, MSH3, TPCN2, PRRC2A, NDUFV1, ATP2A3, HARS2,
RNF123, DDA1, PUS3, CCDC144A, TLN1, STRIP1, PROCA1, VPS4A, CYB561, LIN54, CDS2, KLHL35, TGFBR3L, POM121, VOPP1, SATB2, ROPN1, HOXC5, TRMT6, TTC19, SLX4, FBLIM1, SIVA1, SLC33A1, POFUT4,
REXO2, PDCL, SLC4A1AP, DEFB129, SP7, TAF6L, BARD1, MSC, RAB10, KIFBP, ATP13A1, NDUFB4, MRPS28, AHCYL1, CUL4A, C18ORF21, MRPL50, ERAL1, NUSAP1, NAA30, UFL1, FIS1, FZR1, MRPS18B, PRPF39,
HAPLN2, NASP, HNRNPA2B1, KLF16, DPM3, KRTAP10-9, SPTSSA, CSDE1, MTRF1L, KAT6A, BRAT1, SUPT20H, SHC1, YEATS2, RTTN, AQP7, RFC1, KLHL11, NDUFAF7, PPP1R3E, RRAGA, MRPS31, HSD11B1L, COG4, SERF2,
MRPL28, NAF1, RNF168, H2AC7, PHF12, MED10, MRPL17, ZNF593, COA5, NF2, MRM2, VPS16, QRICH1, ASCC3, FAAP20, ELOF1, TOR2A, MRPS25, CBFB, GDF1, ARMC5, ACHE, DICER1, EP300, ETAA1,
SLC25A5, WDR48, DDX50, MED25, SRRM2, CPAMD8, SELENOH, SOWAHC, NR2C2AP, PSTK, MED19, EIF4E2, SETD1B, TCERG1, CDC25A, GPAT2, MOK, JOSD1, USP19, MXRA7, MIPEP, EHMT2, HEXIM1, KIAA1143, NCOA4,
CCDC51, GOLGA6B, BAP1, KRT33A, ZNF687, TIMMDC1, EEFSEC, H2BC18, ALG10B, CACYBP, NAMPT, GOLGA6D, HNRNPR, H1-7, KDM8, SMIM7, LAMTOR4, STK11, TIPRL, RNF25, TLCD1, PCM1, ARTN, MDM2, TRIM33,
ESCO2, MEAF6, COX11, PRDM10, MT1X, SRRD, SURF4, TSEN34, NFE2L3, CERS2, LLPH, STN1, VCPIP1, ADPRH, WRN, RABIF, COASY, NDUFAF4, RRP36, ISYNA1, LEMD2, WASHC3, MYG1, KRT83, ARPC5,
PARS2, PIK3R4, RARS2, SNAP29, PTMS, ZBED4, HNRNPA1, KRTAP4-3, LENG1, EIF3L, MEF2C, ATG4D, RSAD1, KCND3, WDR73, HIPK1, CITED4, KCTD10, FAF2, ADNP, GABARAP, MRPL47, USP18, MRPL12, MPV17L2,
SUZ12, DNAJB11, UBE2Z, H2AC25, SLC39A10, MANF, FKBP1A, EXOC4, MRPL14, KMT2D, POC1A, AHR, SEPHS2, MCIDAS, TFPT, SUB1, CCNC, MGAT2, MBTD1, CTNNB1, MON2, UBR5, PDCD6, DMRTB1, MYCBPAP,
SSBP1, NRG3, ALKBH4, PTBP1, SIX1, TERF2IP, PIK3CA, ATP5ME, GPX8, TMEM151A, UQCRQ, METTL23, INHBE, LST1, CLK2, MRPL58, KRTAP17-1, MRPL19, LIN7C, GATAD2A, TMEM242, CDC25B, TSFM, MIB1, DOT1L,
MARCHF9, MUS81, PRAMEF12, NIPBL, MED16, UBE2S, INTS13, FAAP100, PSG5, FAM131C, TMEM167A, MICOS10, SLC25A28, UBE4B, FBXO41, INTS10, TADA2A, MSRB1, CHTF18, PLEKHM1, C2CD4D, RAB1A, TRIM7, ARF6, MED24,
LCMT1, TBL1XR1, PARP1, NDUFA8, NDUFB5, PTK2, MRPL23, ZEB2, REV3L, ATP23, ALX3, CWC25, CCDC12, FAM110D, IRS1, CHTF8, SMG8, NDE1, COXFA4, SPR, EPOP, HDAC1, TMX2, CXXC1, TECR,
ANP32E, NXT1, RUNX2, FANCA, REX1BD, TUBG2, CORO6, CD2BP2, RMND5A, UFM1, HOXC10, MTFMT, FERMT2, CAD, LRRC14, BAMBI, PITRM1, PIGS, VSTM2B, FERMT3, NDUFA2, AKIRIN1, PNISR, CEP43, FOXO3,
TUFM, USE1, C19orf25, SIGLEC11, ICE2, ANKRD11, DPM2, ODR4, TAF4, FGD5, SPTLC2, DVL1, FANCM, DIDO1, BMPR1A, DYRK1A, RNF151, SPICE1, MRPS30, SETD5, MYPOP, COQ5, UBE2O, SERINC4, STEAP2,
RNF146, ZFC3H1, RBM10, PLEKHN1, MPRIP, MRPL24, CCS, SLIRP
